# fatty acid ligase activity

Organism: Bos taurus
Source: Gene Ontology annotations
Aspect: molecular function
Evidence codes: IBA biological aspect of ancestor; IEA electronic annotation; ISS sequence or structural similarity

Catalysis of the ligation of a fatty acid to an acceptor, coupled to the hydrolysis of ATP.

Genes annotated directly (3):
- ACSM1 (acyl-CoA synthetase medium chain family member 1): enables, ISS; IBA; IEA
- ACSM3 (acyl-CoA synthetase medium chain family member 3): enables, IBA; IEA
- ACSM4 (acyl-CoA synthetase medium chain family member 4): enables, IBA

Further genes annotated to more specific terms (20):
- ACSBG1 (acyl-CoA synthetase bubblegum family member 1)
- ACSBG2 (acyl-CoA synthetase bubblegum family member 2)
- ACSF2 (acyl-CoA synthetase family member 2)
- ACSF3 (acyl-CoA synthetase family member 3)
- ACSL1 (acyl-CoA synthetase long chain family member 1)
- ACSL3 (acyl-CoA synthetase long chain family member 3)
- ACSL4 (acyl-CoA synthetase long chain family member 4)
- ACSL5 (acyl-CoA synthetase long chain family member 5)
- ACSL6 (acyl-CoA synthetase long chain family member 6)
- ACSM2B (acyl-CoA synthetase medium-chain family member 2B)
- ACSM5 (acyl-CoA synthetase medium chain family member 5)
- ACSS1 (acyl-CoA synthetase short chain family member 1)
- ACSS2 (acyl-CoA synthetase short chain family member 2)
- ACSS3 (acyl-CoA synthetase short chain family member 3)
- SLC27A1 (solute carrier family 27 member 1)
- SLC27A2 (solute carrier family 27 member 2)
- SLC27A3 (solute carrier family 27 member 3)
- SLC27A4 (solute carrier family 27 member 4)
- SLC27A5 (solute carrier family 27 member 5)
- SLC27A6 (solute carrier family 27 member 6)

Identifier: GO:0015645
Synonyms: fatty-acid ligase activity
Parent terms: is a acid-thiol ligase activity; is a ATP-dependent activity
Child terms with annotated genes: fatty acid-CoA ligase activity (23)
